laminin receptor activity
Caenorhabditis elegans, Gene Ontology annotations

Combining with a laminin, a glycoprotein that constitutes the majority of proteins in the basement membrane, to initiate a change in cell activity.

Identifier: GO:0005055
Parent terms: is a cell adhesion mediator activity
Aspect: molecular function
Evidence codes: IBA biological aspect of ancestor

Genes annotated directly (2):
- dgn-1 (Dystroglycan 1): enables, IBA
- dgn-2 (Peptidase S72 domain-containing protein): enables, IBA
